Gene set: abnormal brunner's gland morphology
Species: Mus musculus (genes given as human orthologs)
Database: Harmonizome dataset MPO Gene-Phenotype Associations
Description: any structural anomaly of the branched acinotubular glands found in the submucosa of the duodenum located above the Sphincter of Oddi; their main function is to produce a mucus-rich alkaline secretion (containing bicarbonate) to protect the duodenum from the acidic content of chyme, provide an alkaline condition for the intestinal enzymes to be active (thus enabling absorption to take place), and lubricate the intestinal walls; they also secrete urogastrone, which inhibits parietal and chief cells of the stomach from secreting acid and their digestive enzymes (Mammalian Phenotype Ontology, MP_0012518)
Link: http://www.informatics.jax.org/searches/Phat.cgi?id=MP:0012518
Set type: phenotype
Association: gene-phenotype associations from phenotyping studies of knockout mice
Measurement: association by various assays depending on phenotype

Genes (2):
- CFTR (CF transmembrane conductance regulator)
- PDX1 (pancreatic and duodenal homeobox 1)
